Organism: Homo sapiens
Source: DSigDB
Evidence: text mining of abstracts

Genes named with it (15):
- ATP8A2 (ATPase phospholipid transporting 8A2): PMID 24904559, 21072932, 23743430, 23861826, 24020887, 19951290
- BBS9 (Bardet-Biedl syndrome 9): PMID 21831644, 23712650, 20629392, 24478185, 24693976, 21598517
- CFB (complement factor B): PMID 22097043, 25049716, 24437339, 23668134, 24746769, 22444608
- CYLD (CYLD lysine 63 deubiquitinase): PMID 20605749, 24205603, 22413374, 22981167, 21443178
- FFAR2 (free fatty acid receptor 2): PMID 21498659, 20880284, 23146568, 24499669, 25089883, 25089883
- FFAR3 (free fatty acid receptor 3): PMID 21498659, 24429443, 22493486, 23146568, 23401498, 23401498
- GCG (glucagon): PMID 23589301, 24325907, 24789701, 24789701, 19818198, 19818198
- IL6 (interleukin 6): PMID 24548590, 22648862, 23233245, 22254083, 21831781
- INS (insulin): PMID 22828730, 21645807, 22747080, 22419881, 20432166, 23577078
- LYZ (lysozyme): PMID 22732010, 21930277, 24817726, 22909409, 23520000, 21410934
- PI3 (peptidase inhibitor 3): PMID 24607030, 24478185, 20441893, 24338962, 22468366
- PYY (peptide YY): PMID 22952656, 24997035, 24789701, 19818198, 24715424
- SLC16A2 (solute carrier family 16 member 2): PMID 23344966, 19578859, 19578859, 19578859, 19578859, 19578859
- SNRPB (small nuclear ribonucleoprotein polypeptides B and B1): PMID 24645544, 21714982, 23290270, 22206976, 20489269, 24061957
- TNF (tumor necrosis factor): PMID 22648862, 19818198, 23233245, 21167700, 21831781

Compound: Sodium acetate
